Phenotype: sinus venosus hypoplasia
Species: Mus musculus
Database: Mouse Genome Informatics, Mammalian Phenotype annotations of single-gene genotypes
Description: decrease in the number of normal cells in normal arrangement in the sinus venosus, typically resulting in decreased size
Identifier: MP:0010558
Synonyms: hypoplastic sinus venosus
Parent terms: is a abnormal sinus venosus morphology

Genes whose perturbation gives this phenotype (1):
- Ntf3 (neurotrophin 3): Ntf3<tm1Par>/Ntf3<tm1Par> PMID:8841198
